# TG(22:1(13Z)/20:3n6/o-18:0)

Organism: Homo sapiens
Source: Harmonizome dataset HMDB Metabolites of Enzymes
Set type: metabolite
Association: protein-metabolite associations by manual literature curation
Measurement: association by literature curation

Genes (34):
- APOA1 (apolipoprotein A1)
- APOA4 (apolipoprotein A4)
- APOA5 (apolipoprotein A5)
- APOB (apolipoprotein B)
- APOC3 (apolipoprotein C3)
- APOE (apolipoprotein E)
- CD36 (CD36 molecule (CD36 blood group))
- CEL (carboxyl ester lipase)
- CES1 (carboxylesterase 1)
- CETP (cholesteryl ester transfer protein)
- CPT1A (carnitine palmitoyltransferase 1A)
- CPT1B (carnitine palmitoyltransferase 1B)
- CPT2 (carnitine palmitoyltransferase 2)
- DGAT1 (diacylglycerol O-acyltransferase 1)
- DGAT2 (diacylglycerol O-acyltransferase 2)
- LIPA (lipase A, lysosomal acid type)
- LIPC (lipase C, hepatic type)
- LIPE (lipase E, hormone sensitive type)
- LIPF (lipase F, gastric type)
- LIPG (lipase G, endothelial type)
- LPL (lipoprotein lipase)
- MGLL (monoglyceride lipase)
- MOGAT1 (monoacylglycerol O-acyltransferase 1)
- MOGAT2 (monoacylglycerol O-acyltransferase 2)
- MOGAT3 (monoacylglycerol O-acyltransferase 3)
- MTTP (microsomal triglyceride transfer protein)
- P4HB (prolyl 4-hydroxylase subunit beta)
- PLB1 (phospholipase B1)
- PNLIP (pancreatic lipase)
- PNLIPRP1 (pancreatic lipase related protein 1)
- PNLIPRP2 (pancreatic lipase related protein 2 (gene/pseudogene))
- PNPLA3 (patatin like domain 3, 1-acylglycerol-3-phosphate O-acyltransferase)
- PNPLA4 (patatin like domain 4, phospholipase and triacylglycerol lipase)
- SLC27A1 (solute carrier family 27 member 1)

Link: http://www.hmdb.ca/metabolites/HMDB51730
